Organism: Drosophila melanogaster
Source: GTRD 18.06
Method: at least one ChIP-seq meta-cluster of the factor in the promoter, -1000 to +100 bp from the transcription start site

Bound genes (638):
prage, trbl, nahoda, CG8173, CG5151, unc-119, lncRNA:CR44078, Drsl1, LanB2, CG7879, wcy, dikar, Utx, Ptp99A, lncRNA:CR45717, Tl, lncRNA:CR44415, ps, CG9018, lncRNA:CR45755, RhoGAP19D, CG12204, hrm, Zyx, Ubr1,
Mgtor, pdgy, CG3777, Sema1b, Su(dx), Zip102B, Ziz, Fis1, ND-15, THADA, CG2200, gem, CG32301, lncRNA:CR43907, lncRNA:CR44966, lncRNA:CR45939, lncRNA:Hsromega, hep, Slmap, SNRPG, stg, lncRNA:CR43287, mir-982, Btk, CG7255,
shot, FBgn0086077, CG3277, sll, cta, NFAT, spz3, smg, Gnf1, Fem-1, Rnf11, CG9380, MED26, CG1344, Ephrin, CG10011, Nipped-B, lncRNA:CR45237, Ran, Acsl, P5CDh1, ZnT49B, nxf4, CG9674, Indy,
Prosap, tej, eEF1delta, mdu, RpL26, Hacd2, CG9837, dap, ftz-f1, CG42806, CG7720, dpr2, tRNA:Thr-AGT-2-1, lncRNA:CR44831, CG44774, CG17883, CG9577, SppL, InR, mthl1, eEF1alpha1, lncRNA:CR45997, CG33217, FBgn0259700, CG7509,
tRNA:Val-CAC-1-1, chas, Myc, Tlk, CG8004, Act42A, CG5004, Pxt, promL, ec, lncRNA:CR45181, Cpr, cno, pths, dtn, CG32107, Rbfox1, snoRNA:Psi18S-1347b, ova, CG9988, CG4101, Rala, FBgn0058178, Dp1, Rim2,
plh, snoRNA:Me18S-A469, for, Ncoa6, Khc-73, ctrip, mir-4949, lncRNA:CR43626, phtm, CG43739, Maf1, Atpalpha, HDAC6, lncRNA:CR44091, Rab5, HDAC1, CG3638, Ctl2, CG2991, CG8026, Gint3, bip1, MYPT-75D, Ptp69D, lncRNA:CR45639,
Usp2, Tmep, Reck, CG14464, mnb, lncRNA:roX1, Clamp, Vm32E, FBgn0086047, fal, UbcE2H, MCU, CG17528, Cadps, mir-303, lic, Sxl, PlexA, 14-3-3zeta, RapGAP1, csw, Zpr1, shg, f, SNF4Agamma,
mRpL13, l(2)gl, Ppa, Tie, CG3626, Not3, yrt, rdgBbeta, GstD1, lectin-22C, Prip, htk, lncRNA:CR45148, CG44532, RpL22, CG2246, UQCR-11, gw, FBgn0029082, CG8929, Pdk, Dap160, CG10177, Tif-IA, CG1640,
CG3097, CG1607, CG45544, Pvr, FBgn0086031, stv, yip3, mRpL3, anne, G9a, Pez, Eh, HP5, Ero1L, CG18528, CG7120, CG41378, Nrg, CG4115, CG14200, CG43138, Pdss2, Aps, AstA-R1, CG6479,
lncRNA:CR43242, wgn, Chc, Cyp6v1, osp, apolpp, msn, ksh, frj, asRNA:CR46005, Nhe3, Afg3l2, Np, lilli, CG12880, lmgB, ttv, asRNA:CR43425, CG41128, mir-276a, CG6425, grnd, mthl10, CaMKII, CG18659,
Unc-115a, ewg, Pcif1, sp3, E2f1, snoRNA:185, Gga, CG10026, ogre, CD98hc, CG34345, IntS3, lncRNA:CR31044, Tim17b, lobo, Magi, lncRNA:CR32582, Vps11, mir-4981, ckn, NTPase, Chd64, CG33111, AOX4, PIP4K,
CG1146, CG14990, lncRNA:CR45568, CG12698, asRNA:CR44205, nolo, E(bx), Rad23, UQCR-Q, mor, Set1, SmD1, dachs, Dlic, CG6154, CG33170, Psf3, RhoGAP71E, emc, vtd, MED8, CG4259, CG3349, sdt, Fam92,
mam, wap, RabGGTa, CG1662, CG13917, Glyp, saturn, RpL10, a, l(1)G0469, skd, lncRNA:CR43130, B4, CG14502, CG12395, lncRNA:CR44764, Src64B, kirre, Egfr, 4E-T, FBgn0039959, CycD, Vps2, FBgn0030170, dpr16,
CG6788, lncRNA:CR41257, alpha-Cat, Myb, CG43886, CG7896, cpa, nudC, Nuak, da, lncRNA:CR42646, CG12075, lncRNA:CR43765, lncRNA:CR42657, lncRNA:CR45172, stl, Gyf, mthl9, lncRNA:CR45638, Prp16, Exo84, mir-34, lncRNA:CR44867, Pde11, lncRNA:CR44498,
toc, ph-d, Hus1-like, Pdk1, Coq9, Mpcp2, pasi2, Dbp80, asRNA:CR44031, Nipped-A, CG10395, lncRNA:CR44084, CtBP, sgg, CG9992, CG7707, Evi5, eIF4E1, Hcf, CG17778, lncRNA:CR45187, CG14966, yem, Ype, Top2,
Galphaq, CG45085, CDK2AP1, CG2059, Rh5, FBgn0037636, mIF2, ND-20, MFS3, RNASEK, ND-49, mthl14, CG7546, CG4239, Edg84A, Plod, Msp300, Tsp96F, CG14223, dbr, CG17104, CG42671, PolQ, CG10602, lncRNA:CR43988,
RpL8, lncRNA:CR45234, CG9663, Graf, snsl, dco, pho, Vps4, snoRNA:Me28S-G3081a, Sar1, TTLL4B, CG7772, CG40228, raskol, lncRNA:CR45277, ck, Hel89B, Ranbp16, PRAS40, Oatp30B, Mks1, CG42306, lncRNA:CR46322, cindr, retm,
CG43658, Synj, Slip1, CG42353, lt, Mbs, aru, fiz, Cpsf160, Tango14, PlexB, CycK, PGRP-LC, CG7785, bun, dpr18, CG9114, CG4766, CAHbeta, Hsc70-4, Stlk, CycB, CG12567, tefu, Pfrx,
ND-AGGG, Wdr62, CG33469, d4, CG1850, Eip74EF, Gprk1, Diap1, CG31021, CG3038, Asx, CG12054, Hers, CG1677, CG4949, sxc, Vha16-1, tRNA:Thr-AGT-1-2, Cpr97Eb, Hnf4, lncRNA:CR45472, CG43736, CG46304, RpL5, CG10417,
H2.0, Drsl6, CG43066, Klp10A, abs, CG32152, Su(P), rtv, rl, Cals, shn, CG9331, Ncc69, snoRNA:Me18S-C419, CG3902, CG8778, tay, CG16700, CG7656, CG7530, snRNA:U1:95Ca, CG11353, CG45086, Asator, grh,
olf186-M, asRNA:CR43609, CG13001, tld, Hsc70-3, Exn, sqh, PMCA, Adar, NijB, Dyrk3, CG33284, Tak1, lncRNA:CR46056, eIF4G2, CG17486, Hydr1, Ntf-2, Ank, betaTub97EF, lmgA, Svil, nej, app, bcd,
Spn28Db, CG14641, RpL38, ey, Arf4, kst, lncRNA:CR44939, CG13996, RpL15, CG14621, CG10232, Arl4, Nubpl, Teh1, lncRNA:CR44440, cype, Cpr72Eb, lncRNA:CR45354, Atf6, Tep3, CG17211, Cda5, CG42561, vap, Aduk,
FBgn0039450, snoRNA:Psi18S-1347a, CG17834, Alg-2, Syt12, EMC7, lncRNA:CR45340, CG9265, TSG101, bs, shep, lncRNA:CR44809, Uhg1, Rca1, CG5087, mdy, CG14762, lncRNA:CR44218, sky, asRNA:CR45868, CCT2, CG5756, mid, CG30289, lncRNA:CR44573,
Npc2b, Ssu72, kug, CG10283, imd, Cks30A, PGRP-LE, CG40045, AsnS, Ald1, Uba1, kay, CG31998, CG2691, CG12206, ATPsynC, exp, pan, CG7083, Spf45, Yeti, Dlg5, Phf7, RpLP0-like, CG33169,
CG31869, FBgn0259979, CG17490, blot, Reg-5, CG11438, lncRNA:CR44999, Hml, CG15529, CkIIalpha, CG33679, unc-5, Drat, ACXD, CG1812, eIF4B, bark, mud, CG4991, CG12986, CG2875, Cpr12A, Imp, CG14434, CG4970,
lncRNA:CR45339, jagn, snRNA:U6:96Ac, PolE1, capt, CG6966, lncRNA:CR46196, snoRNA:Psi28S-3342, CG5273, kuz, CG32100, Lint-1, snoRNA:Psi18S-1347c

Factor: sd (scalloped)
